Gene list: MP_ABNORMAL_TAIL_TIP_MORPHOLOGY
Species: Mus musculus
Database: MSigDB 2026.2.Mm, Mammalian Phenotype Ontology
Description: any structural anomaly of the distal end of the tail
Exact source: MP:0013177

Members (14):
Aebp2, Dock7, Eda, Ehbp1, Fras1, Kit, Kitl, Mcoln3, Mitf, Pfas, Pnpla1, Rack1, Sox10, Trp53
